labyrinthitis
Rattus norvegicus, Rat Genome Database disease ontology annotations

An otitis interna which involves inflammation of the labyrinths.

Identifier: DOID:1468
Synonyms: labyrinthitides
Parent terms: is a otitis interna; is a Otitis
Evidence codes: IEP expression pattern; ISO sequence orthology

Genes annotated directly (2):
- Il10ra (interleukin 10 receptor subunit alpha): IEP PMID:25780042
- Tnf (tumor necrosis factor): ISO PMID:12943369
